Phenotype: Spinal cord dorsal column hypomyelination
Species: Homo sapiens
Database: Human Phenotype Ontology gene annotations
Description: Lower than normal amount of myelin in the dorsal (posterior) tract of the spinal cord white matter.
Identifier: HP:0008311
Synonyms: Spinal cord posterior columns myelin loss
Parent terms: is a CNS demyelination; is a Abnormal spinal cord dorsal column morphology

Genes with this phenotype in their diseases (2):
- ATXN2 (ataxin 2): Spinocerebellar ataxia type 2 (ORPHA:98756, frequent)
- PRPS1 (phosphoribosyl pyrophosphate synthetase 1): Lethal ataxia with deafness and optic atrophy (ORPHA:1187, frequent); Arts syndrome (OMIM:301835)
